# DLCT6b_101, allen brain

Organism: Homo sapiens
Source: Human Reference Atlas ASCT+B tables
Organ: allen brain
References: Siletti, Kimberly et al. 2022. "Transcriptomic diversity of cell types across the adult human brain." bioRxiv. https://doi.org/10.1101/2022.10.12.511898; https://doi.org/10.1101/2022.10.12.511898

Gene markers (3):
- RP11-120L14.1
- RP11-467L24.1
- NFIA-AS2 (NFIA antisense RNA 2)

Located in: cerebral cortex
